DrugBank Drug Targets
Organism: Homo sapiens
Source: Harmonizome
Sets of proteins targeted by drugs by manual literature curation

CCNA2 (6-CYCLOHEXYLMETHOXY-2-(3'-CHLOROANILINO) PURINE)
ITGA2B, ITGB3 (Tirofiban)
MME (Phosphoramidon; A dipeptide isolated from the cultures of Streptomyces tanashiensis. (Chemical Entities of Biological Interest Ontology, CHEBI_45353))
DHODH ((2Z)-N-biphenyl-4-yl-2-cyano-3-hydroxybut-2-enamide)
SLC22A1 (Gentian Violet)
HRH2 (Betazole; Pyrazole in which a hydrogen adjacent to one of the nitrogen atoms is substituted by a 2-aminoethyl group. It is a histamine H2-receptor agonist used clinically to test gastric secretory function. (Chemical Entities of Biological Interest Ontology, CHEBI_59170))
ESRRG (4,4'-cyclohexane-1,1-diyldiphenol)
ALOX5, CYP2J2, PLA2G2E, PTGS2, UGT1A3 (Licofelone)
MTNR1A, MTNR1B (VEC-162)
HLA-DRB1 (Glatiramer Acetate)
PTGS1, PTGS2 (Lornoxicam)
HMOX1 (12-Phenylheme)
ATP6V1A, PTPRS (Etidronic acid; A 1,1-bis(phosphonic acid) that is (ethane-1,1-diyl)bis(phosphonic acid) having a hydroxy substituent at the 1-position. It inhibits the formation, growth, and dissolution of hydroxyapatite crystals by chemisorption to calcium phosphate surfaces. (Chemical Entities of Biological Interest Ontology, CHEBI_4907))
PTPN1 (PNU177836)
SLC16A1, SLC22A6 (Foscarnet)
MIF (4-HYDROXYBENZALDEHYDE O-(3,3-DIMETHYLBUTANOYL)OXIME)
AR, CYP19A1 (Cyproterone acetate; A chlorinated steroid that has formula C24H29ClO4. (Chemical Entities of Biological Interest Ontology, CHEBI_50743))
ACHE (Dimetacrine)
SLC6A2, SLC6A3, SLC6A4 (Sibutramine)
ABCB11, SLC10A1, SLC10A2, SLCO1A2 (Glycochenodeoxycholic Acid; A bile acid glycine conjugate having 3alpha,7alpha-dihydroxy-5beta-cholan-24-oyl as the bile acid component. (Chemical Entities of Biological Interest Ontology, CHEBI_36274))
MAP3K9 (12-(2-hydroxyethyl)-2-(1-methylethoxy)-13,14-dihydronaphtho[2,1-a]pyrrolo[3,4-c]carbazol-5(12H)-one)
HPRT1 (9-Deazaguanine)
PPARG ((4S,5E,7Z,10Z,13Z,16Z,19Z)-4-hydroxydocosa-5,7,10,13,16,19-hexaenoic acid)
NOS3 (1,2,4-Triazole-Carboxamidine)
CA2 (SULTHIAME)
GCGR, GLP1R, GLP2R (Glucagon recombinant)
ACE, SLC15A1, SLC15A2 (Spirapril)
CHRM1, CHRM2, CHRM3 (Oxyphencyclimine)
ABCC4, CYP2C8, PGD, PTGS1, PTGS2 (Meloxicam)
PCTP (Di-Linoleoyl-3-Sn-Phosphatidylcholine)
